Organism: Danio rerio
Source: Gene Ontology annotations
Aspect: molecular function
Evidence codes: IBA biological aspect of ancestor; IDA direct assay; IEA electronic annotation

Genes annotated directly (3):
- acer3 (alkaline ceramidase 3): enables, IEA; IBA
- asah2: enables, IDA PMID:15271994; IEA; IBA
- acer2 (alkaline ceramidase 2): enables, IEA; IBA

GO term: N-acylsphingosine amidohydrolase activity
Catalysis of the reaction: an N-acylsphing-4-enine + H2O = a fatty acid + sphing-4-enine.
Identifier: GO:0017040
Parent terms: is a hydrolase activity, acting on carbon-nitrogen (but not peptide) bonds, in linear amides
